alkanesulfonate catabolic process
Saccharomyces cerevisiae S288C, Gene Ontology annotations

The chemical reactions and pathways resulting in the breakdown of alkanesulfonates, the anion of alkanesulfonic acids, sulfonic acid derivatives containing an aliphatic hydrocarbon group.

Identifier: GO:0046306
Synonyms: alkanesulfonate breakdown; alkanesulfonate catabolism; alkanesulfonate degradation; alkanesulphonate catabolic process; alkanesulphonate catabolism
Parent terms: is a alkanesulfonate metabolic process; is a sulfur compound catabolic process
Aspect: biological process
Evidence codes: IEA electronic annotation

Genes annotated directly (1):
- JLP1 (sulfonate dioxygenase): involved in, IEA
